Phenotype: determination of ventral identity
Species: Danio rerio
Database: ZFIN single-gene phenotypes, by affected structure or process
Description: The regionalization process that results in the determination of the identity of part of an organism or organ where those parts are of the type that occur in the ventral region. Identity is considered to be the aggregate of characteristics by which a structure is recognized.
Identifier: GO:0048264
Synonyms: determination of abaxial identity
Parent terms: is a dorsal/ventral pattern formation; part of determination of dorsal/ventral asymmetry
Aspect: biological process

Genes whose perturbation gives this phenotype (2):
- acvr1l (activin A receptor, type 1 like): (process quality) acvr1l<tm110b/tm110b> (TU) ZDB-PUB-070409-7
- admp (anti-dorsalizing morphogenic protein): (disrupted) WT + MO2-admp ZDB-PUB-011217-13
